Organism: Rattus norvegicus
Source: Rat Genome Database disease ontology annotations
Evidence codes: ISO sequence orthology

Genes annotated directly (1):
- Ctla4 (cytotoxic T-lymphocyte-associated protein 4): ISO from ClinVar PMID:25741868

Disease: Autoimmune Hypothyroidism
Identifier: DOID:9004236
Parent terms: part of Hashimoto Disease
